Gene list: Moebius syndrome
Species: Homo sapiens
Database: Enrichr library Rare Diseases GeneRIF Gene Lists
Set type: genes associated with a disease
Resource: https://www.ncbi.nlm.nih.gov/gene/about-generif

Genes (19):
- CDX2 (caudal type homeobox 2)
- GSX1 (GS homeobox 1)
- FGF9 (fibroblast growth factor 9)
- ROBO3 (roundabout guidance receptor 3)
- UGT1A3 (UDP glucuronosyltransferase family 1 member A3)
- DHCR7 (7-dehydrocholesterol reductase)
- UGT1A1 (UDP glucuronosyltransferase family 1 member A1)
- FGF8 (fibroblast growth factor 8)
- HOXB1 (homeobox B1)
- HOXA1 (homeobox A1)
- UGT1A7 (UDP glucuronosyltransferase family 1 member A7)
- BASP1 (brain abundant membrane attached signal protein 1)
- TUBB6 (tubulin beta 6 class V)
- RYR1 (ryanodine receptor 1)
- TUBB3 (tubulin beta 3 class III)
- NEUROG1 (neurogenin 1)
- PLXND1 (plexin D1)
- STAC3 (SH3 and cysteine rich domain 3)
- REV3L (REV3 like, DNA directed polymerase zeta catalytic subunit)
